Organism: Homo sapiens
Source: Enrichr library Rare Diseases AutoRIF ARCHS4 Predictions
Set type: genes associated with a disease
Resource: https://amp.pharm.mssm.edu/geneshot/

Genes (200):
AMPD3, RELB, GRAMD1A, PML, CFB, CHMP4B, RAB7B, CCRL2, KHNYN, EMILIN2, STAB1, FURIN, SRC, SPSB1, CSF1R, MAPKAPK2, ABCD1, PIK3R5, LAPTM5, GRINA, RNF19B, IRF9, HLA-A, PPP1R18, MYO1G,
CEBPB, CYBA, LILRB5, SIRPA, TAP1, CREG1, LITAF, FLVCR2, NFKBIE, MINK1, PARP12, TRIM25, NIPAL4, SLC15A3, IRF1, PIM3, HCK, SLC2A6, APOL3, NUCB1, SPHK1, OAS1, GM2A, CD40, CH507-9B2.1,
ELF4, MMP19, SELENOP, C3AR1, RPS6KA1, IFI35, STXBP2, PILRA, MYO9B, IRAK2, NFKB2, ZC3H12A, SQOR, RHOG, RIPK1, PPARD, UNC93B1, APOL6, TYMP, LRP10, TNFSF9, IER3, TNFAIP2, CTSB, H6PD,
ADORA2A, MOB3C, GBP2, SH3BP1, HLA-DRB1, TNFRSF1B, SIGLEC1, CTSA, FOLR2, TNFRSF14, CXCL16, METRNL, LILRB1, ZNFX1, PTPN1, ICAM1, GRN, TNFAIP8, SHFL, EHBP1L1, SLAMF7, FTL, TRIP10, PLEKHM2, LILRB4,
LAP3, CD4, MAPK13, IFI30, GPR84, EHD4, XXBAC-BPG116M5.17, C1QA, TMEM127, PRKCD, OASL, C1QC, HELZ2, EHD1, LGALS9, STAT5A, LACTB, IL10RA, PARP10, SUSD6, MGAT1, OGFR, PLEKHO1, TCIRG1, SLC43A2,
C2, ANPEP, IL4R, SOD2, CYTH1, LILRB2, PLEKHO2, MAN2B1, SOCS3, STX11, MSC, KCNN4, NINJ1, TEP1, PARP14, TICAM1, CD14, TOM1, ELL, IFIH1, PSAP, SOCS1, TBC1D2B, DNM2, ANXA11,
CTSZ, BCL3, GAK, FCGRT, TRAF1, RAPGEF1, IRF7, IL1RN, IFNGR2, OSCAR, SLAMF1, TNIP1, OAS2, ACOD1, GAA, STAT6, CD68, FOSL2, IRF5, ZDHHC5, TPP1, MVP, CTSH, CTSD, TSPAN33,
CAPG, PLAUR, GPR132, IL27, TNF, DHX58, ADPRH, SBNO2, ARAP1, GADD45B, VASP, PFKFB3, ISG20, DUSP5, DRAM1, PIK3AP1, CD163, KCNQ1, TMBIM1, NFKB1, CCR5, IL15RA, ARHGAP31, LAMP1, CD274

Gene list: Bullous pemphigoid
